GO term: anterograde neuronal dense core vesicle transport
Species: Mus musculus
Database: Gene Ontology annotations
Description: The directed movement of substances in neuronal dense core vesicles along axonal microtubules towards the presynapse.
Identifier: GO:1990048
Synonyms: anterograde dense core granule trafficking; anterograde dense core granule transport
Parent terms: is a anterograde axonal transport; is a vesicle transport along microtubule; is a dense core granule cytoskeletal transport
Aspect: biological process
Evidence codes: IEA electronic annotation; ISO sequence orthology

Genes annotated directly (4):
- Kif1a (kinesin family member 1A): involved in, ISO
- Kif1b (kinesin family member 1B): involved in, ISO
- Kif1c (kinesin family member 1C): involved in, ISO
- Sybu (syntabulin (syntaxin-interacting)): involved in, ISO; IEA
